Disease: hypogonadotropic hypogonadism 21 with or without anosmia
Species: Xenopus tropicalis
Database: Alliance of Genome Resources disease annotations
Description: A hypogonadotropic hypogonadism that has material basis in heterozygous mutation in the FLRT3 gene on 20p11, sometimes in association with mutations in other genes.
Identifier: DOID:0090093
Synonyms: HH21
Parent terms: is a autosomal dominant disease; is a hypogonadotropic hypogonadism; is a Olfaction Disorders
Evidence codes: IEA electronic annotation

Associated genes (1):
- flrt3 (fibronectin leucine rich transmembrane protein 3): implicated via orthology, IEA based on FLRT3 (Hsa)
